Organism: Macaca mulatta
Source: Gene Ontology annotations
Aspect: cellular component
Evidence codes: IEA electronic annotation

Genes annotated directly (1):
- LIN52 (lin-52 DREAM MuvB core complex component): part of, IEA

GO term: DRM complex
A transcriptional repressor complex that contains the lin-9, lin-35, lin-37, lin-52, lin-53, lin-5is involved in 4-, dpl-1 and efl-1 proteins, and is involved in cell fate specification.
Identifier: GO:0070176
Synonyms: DP/Rb/MuvB
Parent terms: is a RNA polymerase II transcription repressor complex
